# Discitis

Organism: Homo sapiens
Source: Harmonizome dataset DISEASES Text-mining Gene-Disease Association Evidence Scores 2025
Set type: disease
Association: gene-disease associations from automated text-mining of biomedical literature
Measurement: association by text-mining

Genes (31):
- CRP (C-reactive protein)
- ACAN (aggrecan)
- ATP7A (ATPase copper transporting alpha)
- ALB (albumin)
- ARSJ (arylsulfatase family member J)
- PRR4 (proline rich 4)
- GPT (glutamic--pyruvic transaminase)
- TXNDC12 (thioredoxin domain containing 12)
- TNF (tumor necrosis factor)
- ADAMTS5 (ADAM metallopeptidase with thrombospondin type 1 motif 5)
- IL6 (interleukin 6)
- IL1B (interleukin 1 beta)
- F2 (coagulation factor II, thrombin)
- GDF6 (growth differentiation factor 6)
- BMP2 (bone morphogenetic protein 2)
- WIZ (WIZ zinc finger)
- FMOD (fibromodulin)
- TAC1 (tachykinin precursor 1)
- GPT2 (glutamic--pyruvic transaminase 2)
- C11orf65 (chromosome 11 open reading frame 65)
- CKMT2 (creatine kinase, mitochondrial 2)
- CKMT1B (creatine kinase, mitochondrial 1B)
- CKB (creatine kinase B)
- CKM (creatine kinase, M-type)
- KANSL3 (KAT8 regulatory NSL complex subunit 3)
- NETO1 (neuropilin and tolloid like 1)
- MMP3 (matrix metallopeptidase 3)
- ZNF346 (zinc finger protein 346)
- VCAN (versican)
- IFNG (interferon gamma)
- IL1A (interleukin 1 alpha)
